Gene set: RNA-dependent ATPase activity (GO:0008186)
Species: Saccharomyces cerevisiae
Database: YeastEnrichr library GO Molecular Function 2018
Set type: genes annotated to a Gene Ontology molecular function

Genes (38):
BRR2 CHL1 DBP10 DBP2 DBP3 DBP5 DBP6 DBP7 DBP8 DBP9 DED1 DHH1 DRS1 ECM32 FAL1 HAS1 HCA4 MAK5 MRH4 MSS116 MTR4 NAM7 PRP16 PRP2 PRP22
PRP28 PRP43 PRP5 ROK1 RRP3 SEN1 SKI2 SPB4 SPP382 SUB2 SUV3 TIF1 TIF2
